# Steroid hormone, vitamin A, and vitamin D metabolism

Organism: Homo sapiens
Source: Enrichr library BioPlanet 2019
Set type: genes taking part in a curated pathway
Resource: https://tripod.nih.gov/bioplanet/

Genes (36):
- AKR1B1 (aldo-keto reductase family 1 member B)
- BCO1 (beta-carotene oxygenase 1)
- CGA (glycoprotein hormones, alpha polypeptide)
- CLPS (colipase)
- CUBN (cubilin)
- CYP11A1 (cytochrome P450 family 11 subfamily A member 1)
- CYP11B1 (cytochrome P450 family 11 subfamily B member 1)
- CYP11B2 (cytochrome P450 family 11 subfamily B member 2)
- CYP17A1 (cytochrome P450 family 17 subfamily A member 1)
- CYP19A1 (cytochrome P450 family 19 subfamily A member 1)
- CYP21A2 (cytochrome P450 family 21 subfamily A member 2)
- CYP24A1 (cytochrome P450 family 24 subfamily A member 1)
- CYP27B1 (cytochrome P450 family 27 subfamily B member 1)
- CYP2R1 (cytochrome P450 family 2 subfamily R member 1)
- GC (GC vitamin D binding protein)
- HSD11B1 (hydroxysteroid 11-beta dehydrogenase 1)
- HSD17B1 (hydroxysteroid 17-beta dehydrogenase 1)
- HSD17B3 (hydroxysteroid 17-beta dehydrogenase 3)
- HSD3B1 (hydroxy-delta-5-steroid dehydrogenase, 3 beta- and steroid delta-isomerase 1)
- HSD3B2 (hydroxy-delta-5-steroid dehydrogenase, 3 beta- and steroid delta-isomerase 2)
- LGMN (legumain)
- LHB (luteinizing hormone subunit beta)
- LRAT (lecithin retinol acyltransferase)
- LRP2 (LDL receptor related protein 2)
- PLB1 (phospholipase B1)
- PNLIP (pancreatic lipase)
- POMC (proopiomelanocortin)
- RBP2 (retinol binding protein 2)
- RDH11 (retinol dehydrogenase 11)
- SRD5A1 (steroid 5 alpha-reductase 1)
- SRD5A2 (steroid 5 alpha-reductase 2)
- SRD5A3 (steroid 5 alpha-reductase 3)
- STAR (steroidogenic acute regulatory protein)
- STARD4 (StAR related lipid transfer domain containing 4)
- STARD5 (StAR related lipid transfer domain containing 5)
- STARD6 (StAR related lipid transfer domain containing 6)
